Structure: presumptive embryonic/larval tracheal system
Species: Drosophila melanogaster
Database: Alliance of Genome Resources curated wild-type expression
Description: The sum of all the structures in the embryo that will develop into the embryonic/larval tracheal system. This corresponds to the tracheal primordia and their component tracheal branch primordia along with primordia of the spiracles.
Identifier: FBbt:00005569
Parent terms: is a presumptive embryonic/larval system
Child terms with annotated genes: tracheal primordium (241); embryonic tracheole (7); spiracle primordium (111)
Further genes annotated only to more specific terms: 307

Genes expressed here (14):
- aop (anterior open): (embryonic stage 13, immunohistochemistry) PMID:10079364
- ATP7 (ATP7): (embryonic stage, immunohistochemistry) PMID:16251357
- btl (breathless): (embryonic stage 15, in situ reporter) PMID:12324940; (embryonic stage 13, immunohistochemistry) PMID:1849109; 5 more
- Dg (Dystroglycan): (embryonic stage 14, immunohistochemistry) PMID:17215867; (embryonic stage 12, immunohistochemistry) PMID:17215867; 2 more
- Gli (Gliotactin): (embryonic stage 13, immunohistochemistry) PMID:12782681
- Mipp1 (Multiple inositol polyphosphate phosphatase 1): (embryonic stage 14, RNA in situ) PMID:26628373; (embryonic stage 15, RNA in situ) PMID:26628373; 8 more
- p120ctn (p120 catenin): (embryonic stage, immunohistochemistry) PMID:12551951
- peb (pebbled): (embryonic stage 14, immunohistochemistry) PMID:10694415
- Tl (Toll): (embryonic stage 12, in situ reporter) PMID:9409674; (embryonic stage 14, in situ reporter) PMID:9409674; 3 more
- trh (trachealess): (embryonic stage 10, in situ reporter) PMID:10694415; (embryonic stage 17, in situ reporter) PMID:10694415; 8 more
- Ubx (Ultrabithorax): (embryonic stage 15, in situ reporter) PMID:1979031
- upd1 (unpaired 1): (embryonic stage 11, RNA in situ) PMID:21965617; (embryonic stage 10, RNA in situ) PMID:21965617; 1 more
- verm (vermiform): (embryonic stage 13, RNA in situ) PMID:18428030; (embryonic stage 12, RNA in situ) PMID:18428030; 1 more
- vvl (ventral veins lacking): (embryonic stage 11, RNA in situ) PMID:24945799
